core promoter proximal region sequence-specific DNA binding (GO:0000987)
Caenorhabditis elegans, WormEnrichr library GO Molecular Function 2018

Set type: genes annotated to a Gene Ontology molecular function

Genes (39):
C09F5.3, cec-10, daf-19, egl-18, elt-1, elt-2, elt-3, elt-4, elt-6, elt-7, end-1, end-3, fos-1, hlh-1, hlh-2, hsf-1, jmjd-3.1, jmjd-3.2, jmjd-3.3, jun-1, let-391, mdt-8, mog-7, nfyc-1, nhr-6,
sam-10, scrt-1, snai-1, syd-9, szy-5, tbp-1, tlf-1, unc-30, unc-98, utx-1, zfh-2, zip-11, ztf-16, ztf-17
